Organism: Mus musculus
Source: MSigDB 2026.2.Mm, Mammalian Phenotype Ontology

Members (52):
Aspm, Brinp1, Cckar, Cdkn1a, Cep55, Cep63, Chd7, Chmp1a, Cntf, Csmd3, Dagla, Dll1, Dmrta2, Elp2, Erbb2, Fst, Gas1, Gdf11, Gt(ROSA)26Sor, Jag1, Katna1, Katnb1, Kif20b, Llgl1, Lmx1b,
Lrrk2, Mir582, Neil3, Nes, Neurog2, Nkx2-9, Npy1r, Npy2r, Phox2b, Pou3f2, Pqbp1, Psen1, Ptbp2, Ptf1a, Rbfox3, Rbl1, Slk, Smo, Srrm4, Trp53, Trp53bp2, Tuba1a, Vit, Wdfy3, Wdr62,
Zbtb18, Zfp521

Gene set: MP_ABNORMAL_NEURONAL_PRECURSOR_CELL_NUMBER
deviation from the normal count of the neuroblast embryonic cells that develop into nerve cells or neurons
Exact source: MP:0004979
